cdaR iModulon
Salmonella enterica Typhimurium LT2, iModulonDB, dataset core

Regulator: cdaR
Category: Uncharacterized
Overlap with the known regulon: precision 100%, recall 80%
Method: independent component analysis of an RNA expression compendium
Expression variance explained: 0.50%

Member genes:
- cdaR (STM0210): putative inner membrane protein [Transcription]
- STM2959: putative glycerate kinase 2 [Carbohydrate transport and metabolism]
- gudD (STM2960): d-glucarate dehydratase [Cell wall/membrane/envelope biogenesis]
- ygcY (STM2961): putative d-glucarate dehydratase [Cell wall/membrane/envelope biogenesis]
- gudT (STM2962): putative MFS superfamily D-glucarate permease [Carbohydrate transport and metabolism]
- garK (STM3247): glycerate kinase [Carbohydrate transport and metabolism]
- garR (STM3248): tartronate semialdehyde reductase (TSAR) [Lipid transport and metabolism]
- garL (STM3249): 2-dehydro-3-deoxy-galactarate Aldolase [Coenzyme transport and metabolism]
- garD (STM3250): galactarate dehydrogenase [Carbohydrate transport and metabolism]
- STM3697: putative mandelate racemase [Cell wall/membrane/envelope biogenesis]
